Structure: P12.aa
Species: Caenorhabditis elegans
Database: Alliance of Genome Resources curated wild-type expression
Description: post-embryonic cell of pedigree P12.aa
Identifier: WBbt:0007230
Parent terms: is a post-embryonic cell

Genes expressed here (2):
- egl-5 (Homeobox protein egl-5): (Nematoda Life Stage, immunohistochemistry) PMID:10049576
- pag-3 (Zinc finger protein GFI1 homolog pag-3): (Nematoda Life Stage, immunohistochemistry) PMID:11923211
